GO term: coenzyme A transport
Species: Dictyostelium discoideum
Database: Gene Ontology annotations
Description: The directed movement of coenzyme A into, out of or within a cell, or between cells, by means of some agent such as a transporter or pore. Coenzyme A, 3'-phosphoadenosine-(5')diphospho(4')pantatheine, is an acyl carrier in many acylation and acyl-transfer reactions in which the intermediate is a thiol ester.
Identifier: GO:0015880
Parent terms: is a organophosphate ester transport; is a nucleobase-containing compound transport; is a sulfur compound transport
Child terms with annotated genes: coenzyme A transmembrane transport (3)
Aspect: biological process
Evidence codes: ISS sequence or structural similarity

Genes annotated directly (2):
- mcfP (Graves disease carrier family protein): acts upstream of or within, ISS
- mcfR (mitochondrial substrate carrier family protein): acts upstream of or within, ISS

Further genes annotated to more specific terms (1):
mcfQ
